# MP:0009583 increased keratinocyte proliferation

Organism: Mus musculus
Source: Enrichr library MGI Mammalian Phenotype 2017
Set type: genes associated with a phenotype

Genes (20):
Rassf9, Krt9, Chuk, Grhl3, Sgpp1, Irf6, Aldh3a2, Acer1, Klf10, Cst6, Lrig1, Cyld, Sharpin, Ppard, Slc27a4, Krt2, Relb, Kdf1, Slurp1, Pkp3
